# BBS9

Organism: Homo sapiens
Source: miEAA, NPInter mature

microRNAs (5):
- hsa-miR-101-3p
- hsa-miR-148a-3p
- hsa-miR-302c-3p
- hsa-miR-379-3p
- hsa-miR-516a-3p
